Organism: Homo sapiens
Source: Probes & Drugs

Targets (7):
- ABCC3 (ATP binding cassette subfamily C member 3): cellular pActivity 4.23
- ABCC4 (ATP binding cassette subfamily C member 4 (PEL blood group)): cellular pActivity 4.57
- HMGCR (3-hydroxy-3-methylglutaryl-CoA reductase): competitive inhibitor, inhibitor; biochemical pActivity 8.41; drug target
- ITGAL (integrin subunit alpha L): negative allosteric modulator
- NR1I2 (nuclear receptor subfamily 1 group I member 2): biochemical pActivity 5.44
- PDE4D (phosphodiesterase 4D): biochemical pActivity 5.38
- PDE6D (phosphodiesterase 6D): biochemical pActivity 5.9

Compound: ROSUVASTATIN
